GO term: all-trans retinoic acid 18-hydroxylase activity
Species: Gallus gallus
Database: Gene Ontology annotations
Description: Catalysis of the reaction: all-trans-retinoate + O2 + reduced [NADPH--hemoprotein reductase] = all-trans-18-hydroxyretinoate + H+ + H2O + oxidized [NADPH--hemoprotein reductase].
Identifier: GO:0062183
Parent terms: is a monooxygenase activity
Aspect: molecular function
Evidence codes: IEA electronic annotation

Genes annotated directly (1):
- CYP26A1 (cytochrome P450 family 26 subfamily A member 1): enables, IEA
